Organism: Homo sapiens
Source: ChEA3 tissue library, brain
Content: genes co-expressed with the factor in samples of this tissue

Co-expressed genes (300):
RP11-662B19.1, TPRXL, FCN1, ARL11, IQGAP3, CCDC169, XRCC2, MYLK3, DAZAP2, ADAM32, HLA-V, EPPIN, CTDSPL2, CIRSR, KYNU, RAE1, TMEM161B, EFHC1, SDCBPP2, MTCYBP29, ZC3H11D, ZNG1E, TCAF2, KCNE4, PCDHA4,
TMEM176A, HTN1, GADL1, PARP15, SCART1, WBP4, POTEC, CFAP69, TIGD1, LUC7L3, TEX11, KRABD2, ACOT11, KLRD1, ANKRD31, TEX35, ADH4, OLA1P3, PLEKHA5, HES2, XAF1, RAB27A, SPTLC3, CSPG4P12, INTU,
FYB1, FAM228B, CCDC125, ANKLE1, RP11-536C10.3, RDH16, CNOT4, ZNF471, TMEM212, BDP1, AC008072.1, ACSM2B, SNX29P2, TRAPPC3L, POLR2J3, UGT1A1, LCLAT1, NIBAN3, POU2AF1, CLN5, ARHGAP15, CYSLTR1, FEZF2, SCGB2B2, IYD,
RP11-749H20.3, LDHAL6CP, TMEM236, TPH2, TNFRSF9, TPTEP1, TOGARAM2, RP11-153M7.3, HELB, HP1BP3, FSIP2, TCF23, FAM47E, NXNL2, SREK1, SHISA9, AL023806.1, ACSM2A, RP11-102M11.1, C4BPB, FRK, GALNTL5, GALR1, FAM180B, WDPCP,
RP11-169L17.3, KCNK6, ANKRD36BP2, KLK13, AKR1B15, ZSCAN30, ASB4, TMEM182, ADGRF1, PRKY, CTD-2554C21.2, RAD52, LINC02898, DELEC1, ABO, RP11-455G16.1, FCRL5, CYB5R5, RP11-568K15.1, CFAP107, IKZF3, REXO1L1P, FBXO15, RP11-307A17.2, GBP4,
RPAP2, SLC14A2, ALPK1, UBE2Q2P2, SPATA6L, NPIPA7, ERVW-1, MIPOL1, STK3, RPS3AP30, RANP2, RP5-1000K24.2, CTCFL, RP11-52B19.1, ATP10B, ZNF37A, OR1L6, ANKRD36, SLFN12L, ZNF969P, SPN, SACK1F, TECRL, PNISR, ASTN2,
ATXN3, EFCAB3, SLC35A3, CCDC122, AP002962.1, RP1-76C18.1, LILRA2, CORIN, SIGLEC10, ASB3, CA5B, MCOLN3, GTF2IP7, LCP2, HSD17B2, MPV17L, MORC4, ANKRD10, SLC30A2, CDAN1, MYOM3, EIF4E, RANBP17, C4orf36, SLC22A25,
NOPCHAP1, FAM241A, PPIP5K2, ANKRD36C, PDE6A, LINC02210, EMX2, ODF2L, AGMO, SFT2D2, KIR3DX1, SHISAL2A, LDHC, SULT1B1, BMS1P1, PNPLA1, KCNA7, RP11-484L7.2, HCAR1, VNN3P, PRRG4, REL, CYP3A5, CPN2, F2RL3,
RGPD5, RSPRY1, AL365202.1, HTN3, CTD-2206N4.4, RASEF, OPHN1, CFLAR, DHTKD1, KLF2P4, RP11-10O17.1, AICDA, PLA2G7, THUMPD1, LRRC57, HLA-F, ATP6V0D2, STAG3L2, MCOLN2, POLN, FBXO48, BAZ2B, LHFPL5, GRM6, UGGT2,
ANKRD36B, RP11-286N22.8, MDM4, ADGRE2, DAAM1, CASP14, TMC2, AMD1P4, UGT2A1, PTBP2, RP11-386I23.1, SLC27A5, PPP1R13L, STAG3L3, ORC4, RP11-124L9.2, SRGAP1, ZNF891, MTO1, ZNF552, OR2U1P, RP11-562I5.2, ANXA8L1, MRPL42, RP11-526A4.1,
RP11-382B18.3, LST1, ANKRD20A19P, OPRD1, LIMD1, TRA2A, RP11-205A8.3, TMEM154, ZNF785, ZNF649, FSD1L, EYS, SZT2, SEC14L6, SRSF6, ABCB9, CEP95, PTGIR, CCT2, KMT2E, HTRA4, ABCA9, CABP4, GGT6, STMND1,
RP11-153I24.5, RBM28, CRACR2A, AC109486.1, ZNF773, IGFL4, HNRNPA1P54, RP11-646I6.3, NMNAT1, KIAA2012, WFDC1, ANKRD20A5P, WTIP, AC098826.5, PUS7L, TMPRSS4, ANKS4B, ABCA6, OR7D2, SH2D3A, PBOV1, RP11-12A20.7, NUGGC, TCEANC2, GSTO2

Transcription factor: ZNF19 (zinc finger protein 19)
